# Charcot-Marie-Tooth disease type 4F

Organism: Xenopus laevis
Source: Alliance of Genome Resources disease annotations
Evidence codes: IEA electronic annotation

A Charcot-Marie-Tooth disease type 4 that has material basis in homozygous or compound heterozygous mutation in the periaxin gene (PRX) on chromosome 19q13.

Associated genes (2):
- prx.L (periaxin L homeolog): implicated via orthology, IEA based on PRX (Hsa)
- prx.S (periaxin S homeolog): implicated via orthology, IEA based on PRX (Hsa)

Identifier: DOID:0110193
Synonyms: Charcot-Marie-Tooth disease, demyelinating, type 4F; CMT4F
Parent terms: is a Charcot-Marie-Tooth disease type 4; is a autosomal recessive disease
